# NADPH regeneration

Organism: Dictyostelium discoideum
Source: Gene Ontology annotations
Aspect: biological process
Evidence codes: IBA biological aspect of ancestor

A metabolic process that replenishes the cellular or compartmental pool of NADPH by transfer of reducing equivalents from a donor substrate to NADP+, independent of the route or compartment involved.

Genes annotated directly (1):
- DDB_G0269046 (NAD+ transhydrogenase): involved in, IBA

Further genes annotated to more specific terms (9):
rpiA, g6pd-2, tkt-2, tkt-1, pgl, g6pd-1, gnd, rpe, tal

Identifier: GO:0006740
Synonyms: NADP (reduced) regeneration; NADPH replenishment; reduced NADP regeneration; reduced nicotinamide adenine dinucleotide phosphate regeneration
Parent terms: is a generation of precursor metabolites and energy; is a NADP+ metabolic process
Child terms with annotated genes: pentose-phosphate shunt (9); pentose-phosphate shunt, oxidative branch (4)
